Gene set: hsa-miR-320a
Species: Homo sapiens
Database: Harmonizome dataset MiRTarBase microRNA Targets
Description: microRNA 320a. microRNAs (miRNAs) are short (20-24 nt) non-coding RNAs that are involved in post-transcriptional regulation of gene expression in multicellular organisms by affecting both the stability and translation of mRNAs. miRNAs are transcribed by RNA polymerase II as part of capped and polyadenylated primary transcripts (pri-miRNAs) that can be either protein-coding or non-coding. The primary transcript is cleaved by the Drosha ribonuclease III enzyme to produce an approximately 70-nt stem-loop precursor miRNA (pre-miRNA), which is further cleaved by the cytoplasmic Dicer ribonuclease to generate the mature miRNA and antisense miRNA star (miRNA*) products. The mature miRNA is incorporated into a RNA-induced silencing complex (RISC), which recognizes target mRNAs through imperfect base pairing with the miRNA and most commonly results in translational inhibition or destabilization of the target mRNA. The RefSeq represents the predicted microRNA stem-loop. [provided by RefSeq, Sep 2009] (NCBI Entrez Gene Database, 407037)
Link: http://mirtarbase.mbc.nctu.edu.tw/php/detail.php?mirtid=MIRT006498
Set type: microRNA
Association: target gene-microRNA associations from low-throughput or high-throughput microRNA targeting studies
Measurement: association by data aggregation

Genes (480):
ABCF2, ABHD16A, ABLIM1, ACTB, ACTG1, ACTN4, ADCY1, ADISSP, AGO1, AK2, ALKBH6, AMELX, ANKHD1, ANKRD39, ANKRD52, ANP32A, ANP32B, ANXA11, AQP1, AQP4, ARF3, ARHGAP17, ARHGAP26, ARHGEF2, ARL9,
ARPP19, ASCC2, ATF7IP, ATP1A1, ATP5F1B, ATP6V1B2, ATP7A, ATPAF2, ATXN1, ATXN7L3B, AUP1, AXIN1, BCOR, BET1L, BLTP2, BRD4, BTRC, BYSL, CABIN1, CALM3, CALR, CALU, CANT1, CANX, CAPN15,
CAPNS1, CBX5, CCND2, CCNI, CCT3, CD44, CDC42SE1, CDCA3, CDK2AP2, CDK4, CDKN2A, CDS2, CHD1L, CKB, CLDN12, CLN6, CLUH, CMAS, COG5, COMMD4, COTL1, COX6B1, CPD, CPEB3, CSDE1,
CSE1L, CTNNAL1, CTNNBL1, CTNS, CTPS1, CYBA, CYLD, CYTH3, DCAF11, DCLRE1B, DCP2, DENND4B, DHRSX, DIAPH1, DNAJB5, DNAJB9, DNAJC14, DOK3, DPP3, DPYSL2, DR1, DTX3, DUSP8, DVL3, DYRK1B,
EAF1, EARS2, ECH1, ECPAS, EDC3, EEF2, EEIG1, EIF2B3, EIF3C, EIF3F, EIF3J, EIF3L, EIF4G1, ENPEP, EP400, EPB41, EPHA4, EPM2AIP1, ERC1, EWSR1, EXT1, EZH2, FAM234A, FBXO31, FHL3,
FKBP1A, FLAD1, FLOT1, FMO1, FOXP1, FRAT2, G3BP1, GAPDH, GART, GGA1, GHSR, GLUL, GNAS, GOLM1, GORASP2, GPN1, GPT2, GRK6, GRWD1, GTF3C4, H1-1, H1-4, H2AC18, H2AX, H2BC11,
H2BC12, H2BC13, H2BC17, H2BC4, H2BC9, H3C10, H3C15, H3C2, H4C15, HAUS6, HES6, HNF1A, HNRNPUL1, HOXA10, HOXB8, HSD17B10, HSP90AB1, HSPA4, HSPA8, HSPA9, HSPB6, HUWE1, IDH3G, IFFO2, IGF1R,
IGF2BP1, IGF2BP3, IKBIP, ILF3, IMP4, INO80D, INTS11, INTS3, IRF2BP2, ISYNA1, ITM2B, IVNS1ABP, KCTD7, KDELR1, KDM5C, KMT2A, KMT2C, KMT2D, KPNB1, LAMA5, LITAF, LMNB1, LONP2, LRCH3, LSM12,
MAN2A1, MAPK1, MAPK8IP3, MARCHF4, MARK2, MCL1, MCM4, MCRS1, MDH2, MED12, MED23, MED24, MED26, MEF2D, MEOX2, MET, METTL17, MIF, MLX, MMS22L, MOCS1, MPI, MRPL9, MRPS5, MT-CO1,
MT-CO2, MT-CO3, MT-ND1, MT-ND4, MT-ND5, MYC, MYO1D, MYO5C, MYO6, NANOG, NCAPD3, NCOR1, NDUFA3, NECTIN2, NEO1, NET1, NIT2, NOC4L, NOS1AP, NPEPPS, NPLOC4, NPM1, NPR1, NQO2, NRBP1,
NRF1, NSFL1C, NT5C, NT5C3A, NUDT21, NXT1, NXT2, OAZ1, OCRL, OPA1, ORAI2, ORC1, OTUD1, P4HA1, PACS1, PAF1, PAICS, PAK1, PANK3, PAPOLA, PCBP2, PDHX, PDLIM1, PDSS1, PFDN6,
PFKM, PIGP, PIP4K2B, PITX1, PKM, PLCD3, PLD3, PLS1, PLS3, PNN, POLR2A, POLR2F, POLR3E, POM121, POP1, PPIA, PPIAL4G, PPIF, PPIL1, PPIL4, PPP1R14A, PPP1R7, PPP4C, PPT1, PRDX3,
PRDX6, PRMT5, PROSER1, PRR12, PRR14L, PRRC2C, PSMD10, PSMD11, PSMF1, PSRC1, PTP4A2, PTPN11, PTPN9, PTTG1, PYGO2, R3HDM1, RAB2A, RAB5IF, RAD23A, RALY, RAN, RANBP6, RBM38, RELA, REPIN1,
RERE, RFX7, RITA1, RNF10, RNF103, RNF125, RNF130, RNF216, RNF41, RPAP1, RPL13A, RPL27, RPL30, RPL36, RPL7A, RPL8, RPL9, RPLP1, RPRD2, RPS12, RPS16, RPS17, RPS27, RPS4X, RPS6KA3,
RTL8A, RTN4, SACK1G, SALL1, SAMD4B, SATB2, SBF1, SCAF1, SDHC, SEC14L1, SEC24A, SENP3, SEPTIN1, SETD1A, SETD3, SF1, SF3B3, SH3GL1, SINHCAF, SIX4, SLC16A1, SLC2A1, SLC49A4, SLC6A8, SMARCAD1,
SMARCC2, SMC1A, SMUG1, SNRNP48, SNRPB, SNRPD2, SNRPG, SORBS1, SPEN, SPRY3, SPRYD4, SRCAP, SRF, SRM, SRP68, SRRM2, STOML2, SUPV3L1, SYF2, SYNGR2, SYNJ2BP, TAC1, TAF15, TBC1D14, TCF3,
TCP1, TDP1, TEAD1, TFAP2A, TFRC, TJAP1, TMCO6, TMEM101, TMEM51, TMEM64, TMEM98, TMPO, TMT1A, TMTC1, TNRC6A, TNRC6B, TOB2, TOE1, TONSL, TOP3A, TPI1, TRAF4, TRIM14, TSC1, TSC22D2,
TSPAN9, TSPYL2, TUB, TUBA1B, TUBB, TUBGCP2, UBA52, UBAP2, UBAP2L, UBE2G1, UBQLN4, ULK1, UNC13D, UNC5A, UQCC2, USF2, USP16, USP22, USP42, USPL1, VAV2, VCL, VDAC1, VDAC2, VKORC1,
VOPP1, WARS1, WBP1L, WDR13, WDR77, WNK1, XBP1, XPO6, YPEL2, YRDC, YWHAE, ZC3H4, ZEB2, ZFAND5, ZFP37, ZFP64, ZIC2, ZNF155, ZNF275, ZNF282, ZNF318, ZNF432, ZNF436, ZNF462, ZNF496,
ZNF600, ZNF607, ZNF646, ZNF710, ZNRD2
